Curated Gene Ontology annotations of one organism
Evidence codes: IC inferred by curator; ISS sequence or structural similarity

plastid (cellular component, GO:0009536)
- Q2F6K3 (ORF100): located in, IC PMID:12520024
- matK (Maturase): located in, ISS PMID:10588717

Organism: Oryza officinalis
